Organism: Mus musculus
Source: MSigDB 2026.2.Mm, GO biological process

Members (22):
- Abca1 (ATP-binding cassette, sub-family A member 1)
- Akt1 (Akt serine/threonine kinase 1)
- Ces1a (carboxylesterase 1A)
- Ces1e (carboxylesterase 1E)
- Ces1f (carboxylesterase 1F)
- Cyp7a1 (cytochrome P450, family 7, subfamily a, polypeptide 1)
- Dag1 (dystroglycan 1)
- Gpld1 (glycosylphosphatidylinositol specific phospholipase D1)
- Gpr155 (G protein-coupled receptor 155)
- Inhba (inhibin beta-A)
- Inhbb (inhibin beta-B)
- Insig1 (insulin induced gene 1)
- Insig2 (insulin induced gene 2)
- Lrp6 (low density lipoprotein receptor-related protein 6)
- Mlc1 (megalencephalic leukoencephalopathy with subcortical cysts 1 homolog (human))
- Nfe2l1 (nuclear factor, erythroid derived 2,-like 1)
- Osbpl7 (oxysterol binding protein-like 7)
- Pck1 (phosphoenolpyruvate carboxykinase 1, cytosolic)
- Ptch1 (patched 1)
- Rora (RAR-related orphan receptor alpha)
- Rorc (RAR-related orphan receptor gamma)
- Smo (smoothened, frizzled class receptor)

Set: GOBP_CELLULAR_RESPONSE_TO_STEROL
cellular response to sterol
Exact source: GO:0036315
